RAP1GAP (Homo sapiens): relations recorded in curated interaction databases

RAP1GAP interacts with AFDN (BioGRID/HPRD) [PMID 12590145]; APEX1 (BioGRID) [PMID 28986522]; ATE1 (BioGRID) [PMID 33961781]; BRAF (BioGRID/HPRD) [PMID 10854065, 11278445]; BTRC (BioGRID) [PMID 25329897]; CDK1 (BioGRID/HPRD) [PMID 1406653, 8048970]; CLTCL1 (BioGRID) [PMID 33961781]; CNR1 (BioGRID) [PMID 15657046]; CRK (HPRD) [PMID 11278445]; CSNK1G2 (IntAct/BioGRID) [PMID 21900206]; DNALI1 (IntAct) [PMID 32814053]; DSCR9 (IntAct) [PMID 35914814]; DYNC1I1 (IntAct/BioGRID) [PMID 21900206]; EGFR (HPRD) [PMID 11278445]; EZH2 (BioGRID) [PMID 24457600]; FBXO7 (BioGRID) [PMID 33961781]; FBXW11 (BioGRID) [PMID 25329897]; FRS2 (HPRD) [PMID 11278445]; GNAI3 (IntAct/BioGRID) [PMID 26186194, 28514442, 33961781]; GNAZ (BioGRID/HPRD) [PMID 10593970]; HNF4A (BIND) [PMID 14988562]; IFI30 (BioGRID) [PMID 33961781]; KIAA1549 (BioGRID) [PMID 11278445]; KLF11 (IntAct) [PMID 32814053]; LCOR (IntAct) [PMID 35914814].
RAP1GAP interacts with MAP1LC3B (IntAct/BioGRID) [PMID 21900206]; MAPK1 (IntAct/BioGRID) [PMID 31980649]; MAPK6 (IntAct/BioGRID) [PMID 21900206]; MAPT (IntAct) [PMID 35063084]; MEX3B (IntAct/BioGRID/HPRD) [PMID 16169070]; PFN2 (IntAct/BioGRID/HPRD) [PMID 16169070]; PLK1 (BioGRID) [PMID 25329897]; PRKACA (HPRD) [PMID 1406653]; RALGDS (HPRD) [PMID 12464615]; RAP1A (BioGRID) [PMID 12842888]; RAP1B (BIND/IntAct) [PMID 15141215, 18309292]; RAP1GAP2 (BioGRID) [PMID 33961781]; RAPGEF1 (HPRD) [PMID 11278445]; SFN (IntAct/BioGRID) [PMID 36931259]; SKAP2 (BioGRID) [PMID 33961781]; TP53 (BioGRID) [PMID 32807901]; UBE3A (BioGRID) [PMID 34952616]; VPS26A (BioGRID) [PMID 33961781]; VPS26C (IntAct) [PMID 35914814]; XPO1 (BioGRID) [PMID 26673895]; YWHAB (IntAct/BioGRID) [PMID 36931259]; YWHAE (IntAct/BioGRID) [PMID 36931259]; YWHAG (IntAct/BioGRID) [PMID 36931259]; YWHAH (IntAct/BioGRID) [PMID 36931259]; YWHAQ (IntAct/BioGRID/HPRD) [PMID 10854065, 36931259].
RAP1GAP interacts with YWHAZ (IntAct/BioGRID) [PMID 15161933, 36931259]; ZBTB12 (HPRD) [PMID 8939933]; ZNF330 (BioGRID) [PMID 33961781]; ZRANB1 (BioGRID) [PMID 35944360].